negative regulation of hepatocyte differentiation
Rattus norvegicus, Gene Ontology annotations

Any process that stops or decreases the rate or extent of hepatocyte differentiation.

Identifier: GO:0070367
Synonyms: down regulation of hepatocyte differentiation; down-regulation of hepatocyte differentiation; downregulation of hepatocyte differentiation; negative regulation of liver cell differentiation
Parent terms: is a negative regulation of epithelial cell differentiation; is a negative regulation of multicellular organismal process; is a regulation of hepatocyte differentiation
Regulates: negatively regulates hepatocyte differentiation
Aspect: biological process
Evidence codes: ISO sequence orthology

Genes annotated directly (1):
- Frzb (frizzled-related protein): acts upstream of or within, ISO
